ANKRD46
Homo sapiens, miEAA, miRTarBase mature

microRNAs (36):
hsa-let-7a-5p, hsa-let-7b-5p, hsa-let-7c-5p, hsa-let-7d-5p, hsa-let-7e-5p, hsa-let-7f-5p, hsa-let-7g-5p, hsa-let-7i-5p, hsa-miR-105-5p, hsa-miR-1258, hsa-miR-1265, hsa-miR-1279, hsa-miR-21-5p, hsa-miR-2392, hsa-miR-26b-5p, hsa-miR-3668, hsa-miR-3671, hsa-miR-375-3p, hsa-miR-4257, hsa-miR-4458, hsa-miR-4500, hsa-miR-4703-3p, hsa-miR-5000-5p, hsa-miR-5007-3p, hsa-miR-552-5p,
hsa-miR-5702, hsa-miR-607, hsa-miR-627-5p, hsa-miR-651-5p, hsa-miR-6776-3p, hsa-miR-6847-5p, hsa-miR-7852-3p, hsa-miR-7853-5p, hsa-miR-8081, hsa-miR-937-5p, hsa-miR-98-5p
